Organism: Homo sapiens
Source: miEAA, miRTarBase mature

microRNAs (62):
- hsa-miR-374b-3p
- hsa-miR-548aa
- hsa-miR-4711-5p
- hsa-miR-15a-5p
- hsa-miR-4530
- hsa-miR-503-5p
- hsa-miR-5007-3p
- hsa-miR-106a-3p
- hsa-miR-505-3p
- hsa-miR-5590-5p
- hsa-miR-4289
- hsa-miR-6512-3p
- hsa-miR-607
- hsa-miR-103a-3p
- hsa-miR-195-5p
- hsa-miR-622
- hsa-miR-497-5p
- hsa-miR-548d-3p
- hsa-miR-548b-3p
- hsa-miR-7157-5p
- hsa-miR-744-5p
- hsa-miR-6132
- hsa-miR-15b-5p
- hsa-miR-4524b-5p
- hsa-miR-548ap-3p
- hsa-miR-3611
- hsa-miR-646
- hsa-miR-7159-3p
- hsa-miR-4649-3p
- hsa-miR-548h-3p
- hsa-miR-1256
- hsa-miR-548z
- hsa-miR-4776-3p
- hsa-miR-423-5p
- hsa-miR-122b-3p
- hsa-miR-4310
- hsa-miR-6836-5p
- hsa-miR-4659b-5p
- hsa-miR-4482-3p
- hsa-miR-338-3p
- hsa-miR-6838-5p
- hsa-let-7e-5p
- hsa-miR-1827
- hsa-miR-1250-3p
- hsa-miR-107
- hsa-miR-891b
- hsa-miR-548t-3p
- hsa-miR-26b-5p
- hsa-miR-16-5p
- hsa-miR-548bb-3p
- hsa-miR-7112-3p
- hsa-miR-4524a-5p
- hsa-miR-1208
- hsa-miR-424-5p
- hsa-miR-548ac
- hsa-miR-4659a-5p
- hsa-miR-10b-3p
- hsa-miR-21-3p
- hsa-miR-6720-5p
- hsa-miR-6510-5p
- hsa-miR-374c-3p
- hsa-miR-320a-3p

microRNA set: SALL1
